Organism: Mus musculus
Source: Mouse Genome Informatics, Mammalian Phenotype annotations of single-gene genotypes

Genes whose perturbation gives this phenotype (3):
- Bcl2 (B cell leukemia/lymphoma 2): Bcl2<tm1Sjk>/Bcl2<tm1Sjk> PMID:8402909
- Col4a1 (collagen, type IV, alpha 1): Col4a1<tm1.1Ics>/Col4a1<tm1.1Ics> PMID:26260163; Col4a1<tm1.1Ics>/Col4a1<+> PMID:26260163
- Cpb2 (carboxypeptidase B2): Cpb2<tm1Nok>/Cpb2<tm1Nok> PMID:15383602

Phenotype: parietal capsular epithelium metaplasia
a metaplastic change or transformation of the single layer of the parietal epithelium of Bowman's capsule from the normal structural appearance of simple squamous epithelium to a cuboidal or low columnar epithelium; also referred to as a prominent parietal epithelium
Identifier: MP:0011502
Synonyms: cuboidal capsular metaplasia; metaplasia of parietal Bowman's capsular epithelium; metaplasia of parietal capsular epithelium; metaplasia of the parietal layer of Bowman's capsule; tubular metaplasia of Bowman's epithelium
Parent terms: is a abnormal glomerular capsule parietal layer morphology
